# pheochromocytoma/paraganglioma syndrome 4

Organism: Homo sapiens
Source: GenCC gene-disease validity submissions

Genes (1):
- SDHB (succinate dehydrogenase complex iron sulfur subunit B): definitive (autosomal dominant, Ambry Genetics); strong (autosomal dominant, Genomics England PanelApp); strong (autosomal dominant, Labcorp Genetics (formerly Invitae)) PMID:11404820 PMID:12364472

Identifier: MONDO:0007273
